# A2058

Organism: Homo sapiens
Source: Enrichr library DepMap WG CRISPR Screens Sanger CellLines 2019
Set type: genes whose CRISPR knockout reduces the fitness of a cancer cell line
Resource: https://depmap.org/

Genes (635):
ABRAXAS1, ACACA, ACLY, ACO2, ACSL1, ACTB, ACTR1A, ACTR3, ACTR8, ADAT3, ADH5, AK2, AK4, AKR1D1, AKTIP, ALG10B, ALG13, ALG6, AMD1, ANAPC15, ANKRD36, ANLN, AP1S2, APC, APEX2,
APIP, AQP7, ARFRP1, ARHGEF35, ARHGEF7, ARMC10, ARPC2, ASCC3, ASH2L, ATP23, ATP5F1C, ATP5MF, ATP5MGL, ATP5PB, ATP5PD, BAK1, BAP1, BARD1, BAZ1B, BCAP29, BCAR3, BMPR1A, BORA, BPTF, BRAF,
BRAT1, BRCA1, BRD2, BRD8, BRI3, BRWD1, BUD13, C1D, C3orf38, C9orf78, CALML6, CASTOR3P, CBLL1, CCAR1, CCDC112, CCDC12, CCDC144NL, CCDC174, CCDC22, CCDC6, CCDC86, CCDC93, CCNB1, CD86, CDAN1,
CDCA5, CDIPT, CDK12, CDK2, CDS2, CENATAC, CENPO, CENPP, CENPQ, CENPT, CENPU, CEP192, CEP55, CHD4, CHD8, CHMP5, CHORDC1, CHTF8, CHTOP, CIRSR, CIT, CKS2, CMTR1, CNOT1, CNOT2,
CNOT9, CNTN1, COG3, COMMD3, COQ2, COX6B1, COX8A, COXFA4, CPSF4, CRIPTO, CRK, CRTC2, CSTF1, CTAG1B, CTAGE9, CTU1, CTU2, CUL2, CWC25, CWF19L2, CXADR, CXCL11, CYCS, CYFIP1, DCLRE1B,
DCP2, DCTN1, DDX1, DDX11, DDX51, DDX55, DEFB129, DEPDC1, DHX35, DICER1, DIDO1, DIS3, DLG5, DLST, DMRTC1, DNAAF10, DNAJA1, DOHH, DPAGT1, DPPA3, DPY19L2, DPY19L4, DRD5, DROSHA, DUSP4,
E2F3, E4F1, EBPL, EDC4, EEF1G, EEF2KMT, EFCAB3, EGLN1, EIF1AY, EIF2B1, EIF4B, EIF4G1, EIF4G2, EIF4H, ELAVL1, ELMO2, ELOF1, ELP2, EMC7, ENHO, ENO1, EP400, ERCC6-PGBD3, ERVV-1, ESCO2,
EXOC5, EXOSC1, EXOSC10, FAAP20, FAM168A, FAM25A, FAM86C1P, FAM91A1, FANCM, FASN, FBLIM1, FBXO42, FDXR, FERMT2, FLII, FNTB, FOXM1, FOXP2, FTH1, G3BP1, GAGE12H, GAPDH, GAR1, GBP5, GCSH,
GEMIN2, GET1, GFER, GLE1, GLRX3, GNAQ, GNB1L, GOLT1B, GPATCH1, GPHRA, GPI, GPR61, GTF2H3, GTF2H4, GTF2IRD2B, GTF3C3, GTF3C4, GTF3C5, H2AB1, H2AC12, H2AC25, H2AC4, H2BC5, H3-3B, H3-5,
H3C1, HCFC1R1, HGF, HGS, HIGD1A, HIGD2A, HIKESHI, HMGN5, HSCB, HSF1, HSP90AA1, HSP90B1, HYOU1, IDI1, IFNL2, IGLON5, IMMT, IMPDH2, ING3, INO80B, INTS10, INTS12, INTS14, INTS15, INTS5,
IPO7, IQCB1, ISCA1, ISY1-RAB43, ITGAV, JMJD6, KANSL1, KAT5, KDM2A, KIF14, KIF20A, KIFBP, KMT5A, KNSTRN, KPNA4, KRT12, KRT81, KRT86, KRTAP12-4, KRTAP19-6, KRTAP5-5, KRTAP5-8, KRTAP9-2, KTI12, LAGE3,
LAMTOR1, LAMTOR2, LAMTOR4, LCE2B, LENG8, LGSN, LIMS1, LIMS4, LIN7C, LUZP6, LYRM7, MAFG, MAP3K7, MAPK1, MAPKAP1, MARCHF5, MARK2, MARS2, MATR3, MCL1, MED26, MED8, MEIS3, METAP2, MICOS10,
MIS18A, MIS18BP1, MIX23, MLST8, MMS19, MNAT1, MOB4, MOCS3, MPHOSPH6, MRGBP, MRGPRX3, MRPL10, MRPL17, MRPL28, MRPL32, MRPL35, MRPL37, MRPL38, MRPL4, MRPL42, MRPL43, MRPL45, MRPL46, MRPL58, MRPS11,
MRPS16, MRPS2, MRPS25, MRPS28, MRPS33, MRPS34, MRPS6, MRPS9, MSL1, MT1B, MTAP, MTFMT, MTNAP1, MVD, MYH3, MYH9, NAA30, NCF1, NCKAP1, NDOR1, NDUFA11, NDUFAB1, NDUFAF3, NDUFAF4, NDUFB10,
NDUFS2, NDUFS5, NELFA, NELFE, NFE2L3, NFRKB, NFYB, NHLRC2, NOAZFP, NOC4L, NOL11, NOLC1, NOP2, NOP53, NOP9, NSMCE1, NSMCE2, NSMCE3, NSMCE4A, NT5C3A, NUDCD3, NUMA1, NUP58, NXF1, NXT1,
OGDH, OIP5, ORC3, ORC5, OSBP, PA2G4, PALB2, PARP3, PAXBP1, PCM1, PDAP1, PDCD6IP, PDCL, PDE6H, PDSS1, PEA15, PELO, PFN1, PGAM1, PGK1, PI4KA, PIGC, PIGY, PIK3C3, PIK3CB,
PIK3R4, PINX1, PLA2G10, PLEKHM1, PNISR, PNKP, POC1B, POLR1D, POLR2M, POLR3D, PPIE, PPP1CA, PPP1R13B, PPP1R15B, PPP4R2, PPRC1, PQBP1, PRAC1, PRAMEF22, PRB1, PRDX2, PRDX3, PSMD8, PSMF1, PTK2,
PTMA, PTP4A1, PTPN1, PTPN2, PTTG2, PYURF, QRSL1, RAD51B, RAD51D, RANBP2, RAPGEF1, RARS2, RASA4B, RBM28, RBM33, RBM48, RBSN, RCN1, RDM1, RELL1, REV3L, RFC1, RHOA, RHOT1, RICTOR,
RILP, RMI1, RNF103-CHMP3, RNF145, RNF168, RNF4, RPL10, RPL22L1, RPL36AL, RPN1, RPN2, RPS19BP1, RPS6KB1, RRP36, RTCB, RTRAF, RUMY4, RWDD4, SARNP, SART1, SASS6, SCGB1C1, SEC61B, SEC62, SEC63,
SFSWAP, SFTA2, SHLD2, SHQ1, SIGLEC11, SKA3, SKP2, SLC25A26, SLC25A38, SLC25A5, SLC39A10, SLX4, SMS, SNAP23, SNAPIN, SNRNP48, SNRPC, SOD2, SPAG5, SPRR1B, SPRR2G, SPTLC1, SREK1IP1, SRF, SRP72,
SRSF6, ST3GAL6, STAM, STARD5, STIL, STK3, STN1, STT3A, STXBP3, SUCLA2, SUGT1, SUPT4H1, SURF6, SVBP, TADA2A, TAF2, TAF5, TAF8, TBCC, TBCE, TBL1XR1, TCEAL7, TCERG1, TDG, TEAD1,
TELO2, TFAP2A, TFDP1, THAP11, THG1L, TIMM22, TIMM29, TLK2, TLN1, TM2D2, TMEM179B, TMEM242, TMEM258, TMSB15A, TMX2, TNPO1, TOMM7, TOMM70, TPI1, TPRKB, TRAIP, TRAM1L1, TRIM73, TRMT10C, TRMT11,
TSEN2, TSEN34, TTC19, TTC4, TTF1, TUBB8, TUFM, UBA5, UBA6, UBE2N, UBE2Q2, UBE2S, UBIAD1, UCN, UFC1, UPK3BL1, UQCRB, UQCRH, URM1, USP1, USP12, USP36, USP8, UTP3, VCL,
VCX, VDAC2, VEZT, VHL, VPS13D, VPS29, VPS35, VPS37A, VPS45, VTI1B, WAPL, WBP1, WDR24, WDR46, WDR48, WDR73, WFDC9, WNK1, WWTR1, XAGE3, XPO5, XRCC2, XRCC3, XRN1, YEATS2,
YES1, YPEL5, YWHAE, YWHAZ, YY1, ZC3H10, ZC3H13, ZCCHC24, ZCRB1, ZFAND5, ZFX, ZMAT5, ZNF136, ZNF141, ZNF143, ZNF273, ZNF285, ZNF483, ZNF486, ZNF574, ZNF578, ZNF706, ZNF729, ZNF730, ZNF763,
ZNF780A, ZNF85, ZNF91, ZNF98, ZNHIT1, ZNHIT3, ZNHIT6, ZRSR2, ZSCAN4, ZZZ3
